Organism: Homo sapiens
Source: Harmonizome dataset DISEASES Text-mining Gene-Disease Association Evidence Scores
Set type: disease
Association: gene-disease associations from automated text-mining of biomedical literature
Measurement: association by text-mining

Genes (84):
- MUC2 (mucin 2, oligomeric mucus/gel-forming)
- MUC6 (mucin 6, oligomeric mucus/gel-forming (gene/pseudogene))
- MUC5B (mucin 5B, oligomeric mucus/gel-forming)
- MUC1 (mucin 1, cell surface associated)
- AFP (alpha fetoprotein)
- CDX2 (caudal type homeobox 2)
- ERBB2 (erb-b2 receptor tyrosine kinase 2)
- PGR (progesterone receptor)
- CHGA (chromogranin A)
- ESR1 (estrogen receptor 1)
- TUB (TUB bipartite transcription factor)
- COL14A1 (collagen type XIV alpha 1 chain)
- TP53 (tumor protein p53)
- KRT20 (keratin 20)
- SYP (synaptophysin)
- TRIM44 (TRIM family member 44)
- CDH1 (cadherin 1)
- KRT5 (keratin 5)
- PDLIM5 (PDZ and LIM domain 5)
- ENO2 (enolase 2)
- PCBD1 (pterin-4 alpha-carbinolamine dehydratase 1)
- REG4 (regenerating family member 4)
- BST1 (bone marrow stromal cell antigen 1)
- INF2 (inverted formin 2)
- DCTD (dCMP deaminase)
- DEFA5 (defensin alpha 5)
- ZFHX3 (zinc finger homeobox 3)
- KRT7 (keratin 7)
- SLC29A2 (solute carrier family 29 member 2)
- GAST (gastrin)
- KRAS (KRas proto-oncogene, GTPase)
- ITGA1 (integrin subunit alpha 1)
- SERPINB3 (serpin family B member 3)
- NRAS (NRAS proto-oncogene, GTPase)
- KRT8 (keratin 8)
- DCK (deoxycytidine kinase)
- NMB (neuromedin B)
- HRAS (HRas proto-oncogene, GTPase)
- CTSE (cathepsin E)
- PCNA (proliferating cell nuclear antigen)
- PIP (prolactin induced protein)
- SDC1 (syndecan 1)
- MAML2 (mastermind like transcriptional coactivator 2)
- AP1M2 (adaptor related protein complex 1 subunit mu 2)
- AP2M1 (adaptor related protein complex 2 subunit mu 1)
- PPP3R1 (protein phosphatase 3 regulatory subunit B, alpha)
- MICB (MHC class I polypeptide-related sequence B)
- ITGA3 (integrin subunit alpha 3)
- TFEB (transcription factor EB)
- SMUG1 (single-strand-selective monofunctional uracil-DNA glycosylase 1)
- BRCA1 (BRCA1 DNA repair associated)
- SLC1A5 (solute carrier family 1 member 5)
- CNN1 (calponin 1)
- PGC (progastricsin)
- NCAM1 (neural cell adhesion molecule 1)
- CD8B (CD8 subunit beta)
- NLE1 (notchless homolog 1)
- TAP1 (transporter 1, ATP binding cassette subfamily B member)
- APOLD1 (apolipoprotein L domain containing 1)
- RRM2 (ribonucleotide reductase regulatory subunit M2)
- EGFR (epidermal growth factor receptor)
- HPGD (15-hydroxyprostaglandin dehydrogenase)
- ITGB4 (integrin subunit beta 4)
- S100A7 (S100 calcium binding protein A7)
- SLC29A1 (solute carrier family 29 member 1 (Augustine blood group))
- FOXA2 (forkhead box A2)
- KRT19 (keratin 19)
- ALPG (alkaline phosphatase, germ cell)
- ALPP (alkaline phosphatase, placental)
- PKM (pyruvate kinase M1/2)
- ALPL (alkaline phosphatase, biomineralization associated)
- MMP7 (matrix metallopeptidase 7)
- PPY (pancreatic polypeptide)
- PDGFRA (platelet derived growth factor receptor alpha)
- FSCN3 (fascin actin-bundling protein 3)
- BCL10 (BCL10 immune signaling adaptor)
- SHH (sonic hedgehog signaling molecule)
- CTSD (cathepsin D)
- LYZ (lysozyme)
- ITGA2 (integrin subunit alpha 2)
- ARHGEF1 (Rho guanine nucleotide exchange factor 1)
- IHH (Indian hedgehog signaling molecule)
- ELAVL1 (ELAV like RNA binding protein 1)
- PNLIP (pancreatic lipase)

Gene set: tubular adenocarcinoma
An adenocarcinoma that derives_from epithelial cells originating in glandular tissue. The tumor has branched angular tubules embedded in a loose fibrous stroma. (Human Disease Ontology, DOID_4929)
